Organism: Homo sapiens
Source: TFLink, small- and large-scale evidence

Targets (1):
CD2

Transcription factor: TCFL5 (transcription factor like 5)
